Cancer immunotherapy by CTLA4 blockade
Homo sapiens, miEAA, miRPathDB WikiPathways mature

microRNAs (3):
hsa-miR-125b-5p, hsa-miR-126-3p, hsa-miR-8081
